Pathway: Muscarinic acetylcholine receptor 2 and 4 signaling pathway
Species: Rattus norvegicus
Database: PANTHER Pathway, Enrichment Map gene sets
Identifier: P00043
Note: members projected from human orthologs

Genes (34):
Adcy10 Chrm2 Chrm4 Gnai1 Gnai2 Gnai3 Gnao1 Gnat1 Gnat2 Gnb1 Gnb2 Gnb3 Gnb4 Gnb5 Gng10 Gng11 Gng3 Gng5 Gng7 Gng8 Gngt2 Kcnj3 Kcnj5 Kcnj6 Kcnj9
Prkaca Prkacb Prkar1b Prkar2a Prkar2b Prkx Slc18a3 Slc5a7 Slc6a8
